# Sertoli cell, Undefined

Organism: Mus musculus
Source: CellMarker 2.0
Tissue: Undefined
Condition: normal

Marker genes (1):
- Vimentin: experiment (PMID 19164176)

Cell Ontology: CL:0000216
Papers: Proliferative activity in vitro and DNA repair indicate that adult mouse and human Sertoli cells are not terminally differentiated, quiescent cells. Biology of reproduction 2009 (PMID 19164176)
